Organism: Homo sapiens
Source: Harmonizome dataset Pathway Commons Protein-Protein Interactions
Set type: interacting protein
Association: protein-protein associations from low-throughput or high-throughput protein-protein interaction data
Measurement: association by data aggregation

Genes (64):
- FANCA (FA complementation group A)
- BRCA2 (BRCA2 DNA repair associated)
- CENPS (centromere protein S)
- CHEK1 (checkpoint kinase 1)
- CHCHD3 (coiled-coil-helix-coiled-coil-helix domain containing 3)
- FLOT1 (flotillin 1)
- LASP1 (LIM and SH3 protein 1)
- RAD1 (RAD1 checkpoint DNA exonuclease)
- FAAP20 (FA core complex associated protein 20)
- RPL17 (ribosomal protein L17)
- DDX39A (DExD-box helicase 39A)
- C1QBP (complement C1q binding protein)
- FANCB (FA complementation group B)
- ALYREF (Aly/REF export factor)
- HSP90B1 (heat shock protein 90 beta family member 1)
- ATRIP (ATR interacting protein)
- CHTOP (chromatin target of PRMT1)
- RFC5 (replication factor C subunit 5)
- PPP1R12A (protein phosphatase 1 regulatory subunit 12A)
- BRCA1 (BRCA1 DNA repair associated)
- RPS27A (ribosomal protein S27a)
- CDK1 (cyclin dependent kinase 1)
- ERH (ERH mRNA splicing and mitosis factor)
- FANCI (FA complementation group I)
- MISP (mitotic spindle positioning)
- POLDIP3 (DNA polymerase delta interacting protein 3)
- FANCC (FA complementation group C)
- RPA2 (replication protein A2)
- BCLAF1 (BCL2 associated transcription factor 1)
- TASOR2 (transcription activation suppressor family member 2)
- ALPG (alkaline phosphatase, germ cell)
- RPA1 (replication protein A1)
- PCNA (proliferating cell nuclear antigen)
- FANCF (FA complementation group F)
- SAMM50 (SAMM50 sorting and assembly machinery component)
- RAD17 (RAD17 checkpoint clamp loader component)
- FANCD2 (FA complementation group D2)
- HUS1 (HUS1 checkpoint clamp component)
- ATR (ATR checkpoint kinase)
- ELAVL1 (ELAV like RNA binding protein 1)
- FAAP24 (FA core complex associated protein 24)
- RFC4 (replication factor C subunit 4)
- TMOD3 (tropomodulin 3)
- DDX39B (DExD-box helicase 39B)
- SPECC1 (sperm antigen with calponin homology and coiled-coil domains 1)
- CHCHD6 (coiled-coil-helix-coiled-coil-helix domain containing 6)
- BCLAF3 (BCLAF1 and THRAP3 family member 3)
- RBMX (RNA binding motif protein X-linked)
- UBB (ubiquitin B)
- CLTC (clathrin heavy chain)
- FANCG (FA complementation group G)
- UBA52 (ubiquitin A-52 residue ribosomal protein fusion product 1)
- PRMT1 (protein arginine methyltransferase 1)
- RFC2 (replication factor C subunit 2)
- TOPBP1 (DNA topoisomerase II binding protein 1)
- BARD1 (BRCA1 associated RING domain 1)
- ALPP (alkaline phosphatase, placental)
- FANCM (FA complementation group M)
- FAAP100 (FA core complex associated protein 100)
- HES1 (hes family bHLH transcription factor 1)
- RAD9A (RAD9 checkpoint clamp component A)
- INF2 (inverted formin 2)
- UBC (ubiquitin C)
- RFC3 (replication factor C subunit 3)

Gene list: FANCE
Fanconi anemia, complementation group E. The Fanconi anemia complementation group (FANC) currently includes FANCA, FANCB, FANCC, FANCD1 (also called BRCA2), FANCD2, FANCE, FANCF, FANCG, FANCI, FANCJ (also called BRIP1), FANCL, FANCM and FANCN (also called PALB2). The previously defined group FANCH is the same as FANCA. Fanconi anemia is a genetically heterogeneous recessive disorder characterized by cytogenetic instability, hypersensitivity to DNA crosslinking agents, increased chromosomal breakage, and defective DNA repair. The members of the Fanconi anemia complementation group do not share sequence similarity; they are related by their assembly into a common nuclear protein complex. This gene encodes the protein for complementation group E. [provided by RefSeq, Jul 2008] (NCBI Entrez Gene Database, 2178)
Link: http://www.ncbi.nlm.nih.gov/gene/2178
